Organism: Homo sapiens
Source: Enrichr library BioPlex 2017
Set type: proteins that physically interact with the named protein or belong to its complex
Resource: http://bioplex.hms.harvard.edu/

Genes (13):
APLNR, ARLN, CD79A, CPLX2, EIF5B, LPAR6, NCR3LG1, OPRM1, PACC1, PTH1R, SCARA3, SIRT2, SLC17A2

Gene set: DEGS1
